# hsa04630 Jak STAT signaling pathway

Organism: Homo sapiens
Source: miEAA, miRWalk Pathways mature

microRNAs (167):
hsa-miR-222-3p, hsa-miR-451a, hsa-miR-138-5p, hsa-mir-491, hsa-let-7c-5p, hsa-miR-34c-5p, hsa-miR-30c-5p, hsa-miR-155-5p, hsa-miR-1301-3p, hsa-miR-34b-3p, hsa-miR-30a-3p, hsa-miR-205-5p, hsa-miR-223-3p, hsa-miR-93-3p, hsa-miR-92a-3p, hsa-miR-338-3p, hsa-miR-192-5p, hsa-miR-23a-3p, hsa-miR-590-3p, hsa-miR-449a, hsa-miR-335-5p, hsa-miR-210-3p, hsa-miR-200b-3p, hsa-miR-195-5p, hsa-miR-149-5p,
hsa-miR-374a-5p, hsa-miR-193b-3p, hsa-miR-503-5p, hsa-miR-199a-5p, hsa-miR-100-5p, hsa-miR-18a-3p, hsa-let-7c, hsa-miR-346, hsa-miR-708-5p, hsa-miR-302b-3p, hsa-miR-126-3p, hsa-miR-149-3p, hsa-miR-296-3p, hsa-miR-124-3p, hsa-miR-148b-3p, hsa-miR-324-5p, hsa-miR-9-5p, hsa-miR-106b-5p, hsa-miR-15a-5p, hsa-miR-376a-3p, hsa-miR-302c-3p, hsa-let-7i-5p, hsa-miR-93-5p, hsa-miR-19b-1-5p, hsa-miR-140-5p,
hsa-miR-183-5p, hsa-miR-30b-5p, hsa-miR-429, hsa-miR-122-5p, hsa-miR-204-5p, hsa-miR-28-5p, hsa-miR-146b-5p, hsa-miR-143-3p, hsa-miR-34a-5p, hsa-miR-29b-3p, hsa-miR-520b-3p, hsa-miR-211-5p, hsa-miR-342-3p, hsa-miR-98-5p, hsa-miR-449c-5p, hsa-miR-200c-3p, hsa-miR-365a-3p, hsa-let-7b-5p, hsa-miR-10a-5p, hsa-miR-181a-5p, hsa-miR-34b-5p, hsa-miR-3615, hsa-miR-29a-3p, hsa-miR-454-5p, hsa-miR-378a-3p,
hsa-miR-135a-5p, hsa-miR-130b-5p, hsa-miR-519d-3p, hsa-miR-375-3p, hsa-miR-374b-5p, hsa-miR-423-3p, hsa-miR-324-3p, hsa-miR-15b-5p, hsa-miR-29c-3p, hsa-miR-301a-3p, hsa-miR-708-3p, hsa-miR-615-3p, hsa-miR-206, hsa-miR-302a-3p, hsa-miR-125a-5p, hsa-miR-24-3p, hsa-miR-203a-3p, hsa-miR-181b-5p, hsa-miR-302d-3p, hsa-miR-20b-5p, hsa-miR-128-3p, hsa-miR-150-5p, hsa-let-7f-5p, hsa-miR-1229-3p, hsa-miR-877-3p,
hsa-miR-33a-5p, hsa-miR-221-3p, hsa-miR-489-3p, hsa-let-7e-5p, hsa-let-7g-5p, hsa-miR-106a-5p, hsa-miR-184, hsa-miR-21-5p, hsa-miR-181d-5p, hsa-miR-19a-3p, hsa-miR-379-5p, hsa-miR-331-3p, hsa-miR-625-5p, hsa-miR-409-3p, hsa-miR-17-5p, hsa-let-7d-5p, hsa-miR-30a-5p, hsa-miR-425-5p, hsa-let-7a-5p, hsa-miR-27a-3p, hsa-miR-148a-3p, hsa-miR-182-5p, hsa-miR-218-5p, hsa-miR-484, hsa-miR-146a-5p,
hsa-miR-7-5p, hsa-miR-320a-3p, hsa-miR-296-5p, hsa-miR-125b-5p, hsa-miR-423-5p, hsa-miR-16-5p, hsa-miR-433-3p, hsa-miR-215-5p, hsa-miR-181c-5p, hsa-miR-935, hsa-miR-330-5p, hsa-miR-133a-3p, hsa-miR-194-5p, hsa-miR-337-3p, hsa-miR-151a-5p, hsa-miR-186-5p, hsa-miR-23b-3p, hsa-miR-20a-5p, hsa-miR-185-5p, hsa-miR-424-5p, hsa-miR-320b, hsa-miR-769-5p, hsa-miR-491-5p, hsa-miR-26b-5p, hsa-let-7b,
hsa-miR-130b-3p, hsa-miR-1-3p, hsa-miR-19b-3p, hsa-miR-196a-5p, hsa-miR-26a-5p, hsa-miR-10b-5p, hsa-miR-101-3p, hsa-miR-132-3p, hsa-miR-92b-3p, hsa-miR-16-1-3p, hsa-miR-103a-3p, hsa-miR-1296-5p, hsa-miR-877-5p, hsa-miR-27b-3p, hsa-miR-744-5p, hsa-miR-145-5p, hsa-miR-25-3p
